# LCLC103H

Organism: Homo sapiens
Source: Harmonizome dataset DepMap CRISPR Gene Dependency
Set type: cell line
Association: gene-cell line associations by sensitivity of cell line to gene knockdown
Measurement: relative cell proliferation

Large Cell Lung Carcinoma cell line (Cancer Dependency Map)

Genes (516):
CYTH3, PMS2, PPP1R17, CUL4B, FITM2, ZNF462, CHFR, PLAC8L1, ELK3, CPPED1, TKTL2, OLFM1, VAMP7, AAK1, SLC16A8, NRXN3, PKN1, ZSCAN10, PELI3, SC5D, FAM193A, TOPORS, NHLRC4, FCN1, GASK1A,
LPP, PABPC3, CXXC4, DHCR7, TMPO, SH3BP1, COL5A1, MARK3, EGFL7, SELENON, FCN2, DEGS2, PHYKPL, DIPK1B, TMEM209, UGT8, CYP7A1, PAK4, RBPMS2, FOXR2, INCA1, KIFC1, SLC29A4, OSBPL8, OR5J2,
SREBF2, OGDHL, UBE2D1, HMMR, LCN15, GPRIN2, SPR, MELK, SCN4B, NEK1, ZMYM6, HDAC6, ETV7, BRI3BP, PTPN7, F10, RGS18, ERBIN, ZAR1L, KLC3, ZEB1, NECAP1, ACSM2B, L3HYPDH, PCGF5,
KLHL14, TMSB4X, PRR18, CTXN3, CAPN2, RALGDS, B3GAT2, TP53I13, PRR23B, CDH2, RASIP1, STON2, TEAD3, LBX2, MDH1B, SIVA1, HOOK1, CNOT6, SHMT1, PPM1N, LCN6, WFDC6, PBRM1, CNIH3, TNKS2,
DHRS12, TMEM53, SLC44A2, NMUR2, SPRING1, BARX1, PLAAT2, PTPN20, TMEM141, SPG21, LMOD2, STPG2, PDE4B, CSGALNACT1, S100A13, BCAP31, TEX44, CCNI2, NOTCH3, MYL3, KCNK15, TGFB2, VAPA, CNTNAP3B, OSBPL7,
VWA5A, BTBD17, KRTAP4-4, F11R, RAB27B, HERC4, TRIM39, PARP4, DENND2D, LCN8, DNAJC21, ZNF497, RPL39L, VKORC1L1, NIPA1, ZNF140, KDF1, CORO1C, IL3, NTN5, PSD4, OR51B4, ZNF623, OR2AG1, TMCO6,
ZNF576, GTPBP1, SLC2A11, TRPV4, CRK, GNAS, ARL8A, OR2V1, CNBD2, CC2D1B, GTSE1, SMPD4, LRRC46, AARSD1, CTNND1, MAGEB6, DPYSL4, SEMA3D, SP1, ZNF839, RND2, ZSCAN22, NIPAL1, WNT8A, MAPK14,
ZNF511, OR6B3, MLEC, UBXN7, PPFIA3, DRD3, SNRK, EME2, KCNT1, CASK, DLGAP5, INF2, RLIM, GRIA4, UBE2K, PABPC1L, C15orf61, CFAP46, ALX1, SLC35E1, RIT1, ALKBH3, NGF, SEPTIN2, FAT4,
C3orf70, MTFR1L, ZNF114, ZNF213, C1orf50, GNPDA1, FOXRED2, FBXO42, ST3GAL3, EML6, HDGFL2, KLF17, DCUN1D1, CPNE1, TXLNA, ICMT, WASHC2A, PLXNA4, RBM26, VAC14, CDKAL1, GP2, MLN, APOL1, ANXA7,
NLGN1, ZNF699, MEOX1, CWF19L1, PRSS16, GRID2IP, LURAP1, FBRSL1, HBZ, SORBS2, FGF6, PCDH8, LIN7B, ALKBH6, PGAM5, ZNF80, SMIM10, SUMF1, NEURL4, C1RL, CHST8, DBP, SPATA3, AFDN, FOSB,
NAP1L1, NTF4, JUN, HSD3B1, INPP5J, TEX101, NKX3-1, GPR150, SERPINA5, GOLGA4, HDLBP, FFAR1, OLFM2, NDST2, PIN1, TOR1B, KRTAP10-3, ABCA4, CAMSAP3, PTPRF, UBE4B, COG6, PNMA8B, ACKR3, TSPAN17,
OSGIN1, PKD2L2, IL22RA1, RESP18, BMP8B, TTC9C, PPP2R1B, COL4A1, TECR, CUL4A, CIMAP1C, ZNF155, GBGT1, RMND5A, AVP, FADD, BAIAP2L1, ZNF763, ORM1, SLC39A1, KLF8, TCHH, KLK2, MTA2, FZR1,
B3GLCT, GMCL1, RUFY3, HES2, FARP2, CEMIP, SORT1, EHBP1L1, BHLHE40, MYOZ1, PSMD9, CASZ1, LAG3, ATP5IF1, FAM216B, ZDHHC11, CLINT1, NUDT13, EFCAB3, LARP4, SLFNL1, ZNF250, SYNPR, PDE11A, HYKK,
NBL1, SCARF1, ZNF180, EVI5L, MAP2K3, ZFP91, UBE2G2, CCDC149, NOCT, KLF1, HBD, PSD3, CCDC159, OTULIN, ANXA1, STXBP1, HYI, POMGNT2, TUBB3, JPT2, INAVA, RNASE3, ANO7, GBP4, LUC7L,
NONO, NUDT10, TSPAN32, COL9A1, AXL, CYB561D2, FUT2, MCF2L, H1-6, C11orf65, CYP27C1, TRAK1, HIBADH, FAM25A, PMEL, PCGF2, RBBP7, FASN, TFF2, CFAP100, ZNF227, OSCP1, GOLGA2, TCEAL8, NKAIN1,
CCDC24, PMVK, SLC35E2B, FAM120A, SBNO2, CACNG1, FSTL3, ATP6V1G2, TAC1, PHACTR4, BRD7, HK3, TRIM23, ACACA, SNTB2, CHSY3, H4C4, ANTXR1, TRO, KCNH8, AMFR, NUDCD2, PITPNM2, GNB1, FSD1,
GZF1, LRCH3, ANKRD17, RRAGB, CHTOP, HMGXB3, OR6S1, PCM1, DCK, ATP1B4, SAFB2, MYO10, OR13A1, GJC3, METRN, EGR4, IFT122, SYTL2, EMID1, FAM180A, ELANE, SLC35B2, RABIF, HMHB1, TC2N,
MAGEA6, KCNC3, SERPINA12, PFDN4, TMUB2, MCCC1, RNF123, RNF130, MSANTD3, SMIM2, GJA9, USF1, LZTS2, PRDX2, WDR93, CMIP, CEACAM8, PLSCR3, INKA2, TBC1D10B, OR13C2, ZFP36L1, HS3ST2, MCOLN1, SLC17A7,
PSG2, SMG9, ADH6, RFX5, LRRC34, GDF2, ORAI2, TMEM102, ADM5, SBSPON, FLOT1, SCRN2, GARIN1B, ZNF84, FAM186B, PLCD1, DUSP14, UBE2D2, TMPRSS13, SMCHD1, TMED3, ST7, RFXAP, SPATS1, KCNH2,
NCOA4, RUBCN, RTBDN, SULT2A1, DRG1, CNDP2, NAV2, REEP3, HSD17B12, ST7L, RBM15, ZNF286A, ZNF280B, VIT, OR10AD1, HS2ST1, OR10A3, COL11A1, FGR, OXCT2, ADK, TMEM201, KHK, C8G, DMRTC2,
PIKFYVE, B3GALT4, TTLL12, PROKR2, OR2T35, PRLHR, PLEKHA5, GOLT1A, ZDHHC8, OR7G3, NCK1, MFSD11, ST6GALNAC3, DPEP3, THEM6, AGO1

Link: https://depmap.org/portal/cell_line/ACH-000627
